Organism: Arabidopsis thaliana
Source: Gene Ontology annotations
Aspect: molecular function
Evidence codes: IBA biological aspect of ancestor; TAS traceable author statement

Genes annotated directly (1):
- RCE1 (RUB1 conjugating enzyme 1): enables, TAS PMID:12682009; IBA

Genes annotated directly: enables, IBA (4):
- AAR3 (defective in cullin neddylation protein (DUF298))
- AT1G15860 (defective in cullin neddylation protein (DUF298))
- AT2G18600 (Ubiquitin-conjugating enzyme family protein)
- AT3G12760 (defective in cullin neddylation protein)

GO term: NEDD8 transferase activity
Catalysis of the transfer of NEDD8 from one protein to another via the reaction X-NEDD8 + Y = Y-NEDD8 + X, where both X-NEDD8 and Y-NEDD8 are covalent linkages.
Identifier: GO:0019788
Parent terms: is a ubiquitin-like protein transferase activity
